Set: TG(20:0/20:3n6/22:1(13Z))
Species: Homo sapiens
Database: Harmonizome dataset HMDB Metabolites of Enzymes
Link: http://www.hmdb.ca/metabolites/HMDB45954
Set type: metabolite
Association: protein-metabolite associations by manual literature curation
Measurement: association by literature curation

Genes (34):
- APOA1 (apolipoprotein A1)
- APOA4 (apolipoprotein A4)
- APOA5 (apolipoprotein A5)
- APOB (apolipoprotein B)
- APOC3 (apolipoprotein C3)
- APOE (apolipoprotein E)
- CD36 (CD36 molecule (CD36 blood group))
- CEL (carboxyl ester lipase)
- CES1 (carboxylesterase 1)
- CETP (cholesteryl ester transfer protein)
- CPT1A (carnitine palmitoyltransferase 1A)
- CPT1B (carnitine palmitoyltransferase 1B)
- CPT2 (carnitine palmitoyltransferase 2)
- DGAT1 (diacylglycerol O-acyltransferase 1)
- DGAT2 (diacylglycerol O-acyltransferase 2)
- LIPA (lipase A, lysosomal acid type)
- LIPC (lipase C, hepatic type)
- LIPE (lipase E, hormone sensitive type)
- LIPF (lipase F, gastric type)
- LIPG (lipase G, endothelial type)
- LPL (lipoprotein lipase)
- MGLL (monoglyceride lipase)
- MOGAT1 (monoacylglycerol O-acyltransferase 1)
- MOGAT2 (monoacylglycerol O-acyltransferase 2)
- MOGAT3 (monoacylglycerol O-acyltransferase 3)
- MTTP (microsomal triglyceride transfer protein)
- P4HB (prolyl 4-hydroxylase subunit beta)
- PLB1 (phospholipase B1)
- PNLIP (pancreatic lipase)
- PNLIPRP1 (pancreatic lipase related protein 1)
- PNLIPRP2 (pancreatic lipase related protein 2 (gene/pseudogene))
- PNPLA3 (patatin like domain 3, 1-acylglycerol-3-phosphate O-acyltransferase)
- PNPLA4 (patatin like domain 4, phospholipase and triacylglycerol lipase)
- SLC27A1 (solute carrier family 27 member 1)
